# positive regulation of platelet aggregation

Organism: Macaca mulatta
Source: Gene Ontology annotations
Aspect: biological process
Evidence codes: IBA biological aspect of ancestor; IEA electronic annotation

Any process that activates or increases the frequency, rate or extent of platelet aggregation. Platelet aggregation is the adhesion of one platelet to one or more other platelets via adhesion molecules.

Genes annotated directly (5):
- CTSG (cathepsin G): involved in, IEA
- EMILIN2 (elastin microfibril interfacer 2): involved in, IBA; IEA
- F11R (F11 receptor): involved in, IEA
- MMRN1 (multimerin 1): involved in, IEA; IBA
- PDPN (podoplanin): involved in, IBA; IEA

Identifier: GO:1901731
Synonyms: positive regulation of blood platelet aggregation; up regulation of blood platelet aggregation; up regulation of platelet aggregation; up-regulation of blood platelet aggregation; up-regulation of platelet aggregation; upregulation of blood platelet aggregation
Parent terms: is a positive regulation of homotypic cell-cell adhesion; is a regulation of platelet aggregation
Regulates: positively regulates platelet aggregation
